adherens junction assembly
Bos taurus, Gene Ontology annotations

The aggregation, arrangement and bonding together of a set of components to form an adherens junction. An adherens junction is a cell-cell junction composed of the epithelial cadherin-catenin complex at which the cytoplasmic face of the plasma membrane is attached to actin filaments.

Identifier: GO:0034333
Synonyms: adherens junction formation
Parent terms: is a cell-cell junction assembly; is a adherens junction organization
Aspect: biological process
Evidence codes: IBA biological aspect of ancestor; IDA direct assay; IEA electronic annotation; ISS sequence or structural similarity

Genes annotated directly (3):
- TBCD (tubulin folding cofactor D): involved in, IDA PMID:17704193; IBA
- ARL2 (ADP ribosylation factor like GTPase 2): involved in, IDA PMID:17704193
- CTNNB1 (catenin beta 1): involved in, ISS

Genes annotated directly: involved in, IEA (5):
- ACTB (actin beta)
- DSG3 (desmoglein 3)
- PAK2 (p21 (RAC1) activated kinase 2)
- RAMP2 (receptor activity modifying protein 2)
- SMAD7 (SMAD family member 7)
